CAMKV (CaM kinase like vesicle associated)
Homo sapiens, KEA3, HIPPIE library

Content: binding partners from HIPPIE

Interacting proteins (59):
EPB41L5, AP3M1, UBTF, PKN2, HAX1, AP3M2, SRRM2, RNPS1, AGRN, RIT1, GPC3, TTC7A, GPC1, PIP4K2C, NOS1AP, CHD9, NRXN3, ARMC1, APP, NAF1, PNISR, AP3B1, CD44, GPC6, SPEN,
NOLC1, DNAAF2, AFF4, MLLT1, TCOF1, BRD4, NUFIP1, DGUOK, HSP90AA1, BRD2, ARIH1, ZC3H14, HSP90AB1, AFF1, PNN, GPATCH8, TCEA2, ACIN1, ELL, BRD3, GPC4, MLLT3, ZC3H18, AHCYL1, AHCYL2,
TNRC18, THRAP3, JPH1, CWC22, SDC2, TGFBR3, PRICKLE3, EAF1, COPS5
